Set: Negative Regulation of Protein-Containing Complex Assembly (GO:0031333)
Species: Homo sapiens
Database: Enrichr library GO Biological Process 2026
Set type: genes annotated to a Gene Ontology biological process
Resource: http://www.geneontology.org/

Genes (68):
ABHD17A, ABHD8, AIDA, ANKRD27, CARD8, CDC42, CLU, CPTP, CRYAB, CSNK1A1, CTNNBIP1, DACT1, DDX3X, DKK1, DR1, DRAP1, EP300, EPRS1, FBXL2, GAPDH, GSK3B, HDAC6, HMGB1, HSF1, HSPA5,
HSPA8, IAPP, IFI16, IFT54, IRGM, ISL1, JAM3, KIF14, LAMP2, LCMT1, MEFV, NLRC3, NLRP2B, NOP53, OGT, OPRD1, PARK7, PEX5, PRKCZ, PRRT2, PTGER4, PYDC1, PYDC2, PYDC5, RAF1,
RIOK3, RPL13A, SORL1, SOST, SRC, SVIP, SYNCRIP, TFIP11, THRA, TMC8, TREM2, TRIM11, TRIM31, TRIM65, ULK1, ZDHHC12, ZNF827, ZNFX1
